Organism: Homo sapiens
Source: Enrichr library Elsevier Pathway Collection
Set type: genes taking part in a curated pathway
Resource: http://www.transgene.ru/disease-pathways/

Genes (23):
ITPR1, RASGRP1, MAPK1, TYK2, MAPKAPK2, SRF, PDPK1, SOS1, MAP2K2, PLAUR, SHC1, RASGRF1, MAP2K1, PDGFRB, ELK1, PLAU, FYN, JAK1, MAPK3, PLCG1, ELK4, GRB2, RAF1

Gene set: UrokinaseR -> ELK/SRF Signaling
